Organism: Homo sapiens
Source: miEAA, GO Annotations indirect mature

microRNAs (285):
hsa-miR-548av-3p, hsa-miR-4482-5p, hsa-miR-6793-5p, hsa-miR-548ad-5p, hsa-miR-6887-3p, hsa-miR-215-5p, hsa-miR-4317, hsa-miR-5698, hsa-miR-4724-5p, hsa-miR-548aj-5p, hsa-miR-181d-5p, hsa-miR-30a-5p, hsa-miR-3977, hsa-miR-584-3p, hsa-miR-3074-5p, hsa-miR-6083, hsa-miR-513a-5p, hsa-miR-6730-3p, hsa-miR-4641, hsa-miR-6893-3p, hsa-miR-675-3p, hsa-miR-548am-5p, hsa-miR-429, hsa-miR-4287, hsa-miR-4745-5p,
hsa-miR-3922-5p, hsa-miR-5007-3p, hsa-miR-139-5p, hsa-miR-584-5p, hsa-miR-548t-5p, hsa-miR-379-3p, hsa-miR-1277-5p, hsa-miR-506-3p, hsa-miR-3175, hsa-miR-5581-5p, hsa-miR-6732-5p, hsa-miR-5093, hsa-miR-3614-3p, hsa-miR-4795-3p, hsa-miR-548ak, hsa-miR-6798-5p, hsa-miR-548w, hsa-miR-4782-5p, hsa-miR-181a-5p, hsa-miR-30e-3p, hsa-miR-615-3p, hsa-miR-548i, hsa-miR-125b-2-3p, hsa-miR-569, hsa-miR-586,
hsa-miR-30b-5p, hsa-miR-30c-5p, hsa-miR-376a-5p, hsa-miR-144-5p, hsa-miR-155-5p, hsa-miR-6836-3p, hsa-miR-3182, hsa-miR-642b-3p, hsa-miR-4789-3p, hsa-miR-5692b, hsa-miR-5700, hsa-miR-4685-3p, hsa-miR-4525, hsa-miR-370-3p, hsa-miR-1468-3p, hsa-miR-548b-5p, hsa-miR-216a-3p, hsa-miR-185-5p, hsa-miR-6731-5p, hsa-miR-548y, hsa-miR-6809-3p, hsa-miR-382-5p, hsa-miR-8061, hsa-miR-4457, hsa-miR-4753-3p,
hsa-miR-3148, hsa-miR-4441, hsa-miR-96-5p, hsa-miR-5695, hsa-miR-6126, hsa-miR-6859-5p, hsa-miR-8070, hsa-miR-548ar-3p, hsa-miR-3914, hsa-let-7a-5p, hsa-miR-4643, hsa-miR-181c-5p, hsa-miR-548aq-5p, hsa-miR-1271-5p, hsa-miR-142-3p, hsa-miR-7113-5p, hsa-miR-548c-5p, hsa-miR-4455, hsa-miR-3163, hsa-miR-548as-5p, hsa-miR-208b-5p, hsa-miR-9500, hsa-miR-92a-2-5p, hsa-miR-548ab, hsa-miR-3686,
hsa-miR-4493, hsa-miR-6869-5p, hsa-miR-4297, hsa-miR-6870-5p, hsa-miR-3679-3p, hsa-miR-495-5p, hsa-miR-548n, hsa-miR-6515-3p, hsa-miR-183-5p, hsa-miR-3185, hsa-miR-30a-3p, hsa-miR-889-3p, hsa-miR-4678, hsa-miR-335-5p, hsa-miR-92a-3p, hsa-miR-1295b-5p, hsa-miR-1236-3p, hsa-miR-6785-5p, hsa-miR-200b-3p, hsa-miR-3667-3p, hsa-miR-140-3p, hsa-miR-17-3p, hsa-miR-4720-3p, hsa-miR-3910, hsa-miR-192-5p,
hsa-miR-6867-5p, hsa-miR-548a-5p, hsa-miR-548o-5p, hsa-miR-548ap-5p, hsa-miR-300, hsa-miR-1207-5p, hsa-miR-548az-3p, hsa-miR-203a-3p, hsa-miR-30d-3p, hsa-miR-5692c, hsa-miR-511-3p, hsa-miR-135a-5p, hsa-miR-4801, hsa-miR-515-5p, hsa-miR-6882-3p, hsa-miR-411-3p, hsa-miR-548d-5p, hsa-miR-4789-5p, hsa-miR-548e-3p, hsa-miR-548f-3p, hsa-miR-340-5p, hsa-miR-3916, hsa-miR-6507-5p, hsa-miR-548az-5p, hsa-miR-200c-3p,
hsa-miR-548ay-5p, hsa-miR-4723-5p, hsa-miR-6499-3p, hsa-miR-625-5p, hsa-miR-4481, hsa-miR-6853-3p, hsa-miR-4753-5p, hsa-miR-5088-3p, hsa-miR-335-3p, hsa-miR-1299, hsa-miR-1249-3p, hsa-miR-149-3p, hsa-miR-6883-5p, hsa-miR-4731-3p, hsa-miR-624-3p, hsa-miR-329-3p, hsa-miR-181b-5p, hsa-miR-7111-5p, hsa-miR-98-5p, hsa-miR-642a-3p, hsa-miR-548a-3p, hsa-miR-6888-5p, hsa-miR-29a-3p, hsa-miR-4270, hsa-miR-331-5p,
hsa-miR-448, hsa-miR-6721-5p, hsa-miR-5190, hsa-miR-634, hsa-miR-3152-5p, hsa-miR-548x-5p, hsa-miR-362-3p, hsa-miR-656-3p, hsa-miR-4763-3p, hsa-miR-548bb-5p, hsa-miR-8485, hsa-miR-6768-3p, hsa-miR-138-5p, hsa-miR-4662a-5p, hsa-miR-6868-3p, hsa-miR-27b-3p, hsa-miR-100-3p, hsa-miR-145-5p, hsa-miR-4427, hsa-miR-548au-5p, hsa-miR-3130-5p, hsa-miR-148b-3p, hsa-miR-1275, hsa-miR-208a-5p, hsa-miR-548at-5p,
hsa-miR-548ar-5p, hsa-miR-581, hsa-miR-548g-5p, hsa-miR-1912-3p, hsa-miR-4665-5p, hsa-miR-346, hsa-miR-548ae-5p, hsa-miR-548aw, hsa-miR-103a-2-5p, hsa-miR-516b-5p, hsa-miR-6829-3p, hsa-miR-548j-5p, hsa-miR-4768-5p, hsa-miR-182-5p, hsa-miR-4709-3p, hsa-miR-34a-5p, hsa-miR-193b-3p, hsa-miR-4760-5p, hsa-miR-3688-3p, hsa-miR-5010-5p, hsa-miR-4472, hsa-miR-5585-3p, hsa-miR-423-5p, hsa-miR-5011-5p, hsa-miR-4739,
hsa-miR-1321, hsa-miR-148a-3p, hsa-miR-3157-5p, hsa-miR-3681-3p, hsa-miR-3944-5p, hsa-miR-32-5p, hsa-miR-874-3p, hsa-miR-498-5p, hsa-miR-605-3p, hsa-miR-6791-3p, hsa-miR-6833-3p, hsa-miR-4685-5p, hsa-miR-3125, hsa-miR-128-3p, hsa-miR-5582-3p, hsa-miR-6734-3p, hsa-miR-6837-5p, hsa-miR-4756-5p, hsa-miR-190a-3p, hsa-miR-4447, hsa-miR-4728-5p, hsa-miR-193b-5p, hsa-miR-3140-3p, hsa-miR-378a-3p, hsa-miR-92b-3p,
hsa-miR-30e-5p, hsa-miR-30d-5p, hsa-miR-6134, hsa-miR-124-3p, hsa-miR-653-5p, hsa-miR-6832-3p, hsa-miR-6077, hsa-miR-8085, hsa-miR-548an, hsa-miR-380-3p, hsa-miR-3159, hsa-miR-4504, hsa-miR-519e-5p, hsa-miR-548h-5p, hsa-miR-559, hsa-miR-6778-3p, hsa-miR-126-3p, hsa-miR-548g-3p, hsa-miR-625-3p, hsa-miR-2355-5p, hsa-miR-4524a-3p, hsa-miR-548f-5p, hsa-miR-6840-3p, hsa-miR-660-5p, hsa-miR-126-5p,
hsa-miR-6754-5p, hsa-miR-574-5p, hsa-miR-7852-3p, hsa-miR-4495, hsa-miR-18a-5p, hsa-miR-877-5p, hsa-miR-519d-5p, hsa-miR-146a-5p, hsa-miR-27a-3p, hsa-miR-5706

microRNA set: regulation of keratinocyte differentiation (GO:0045616)
